Organism: Homo sapiens
Source: CellMarker 2.0
Tissue: Oral cavity
Condition: Oral Cancer

Marker genes (2):
- CD44 (CD44 molecule (IN blood group)): experiment (PMID 23768762)
- SSEA-4: experiment (PMID 23768762)

Cell type: Cancer stem-like cell, Oral cavity, Oral Cancer
Papers: CD44 and SSEA-4 positive cells in an oral cancer cell line HSC-4 possess cancer stem-like cell characteristics. Oral oncology 2013 (PMID 23768762)
